Organism: Xenopus laevis
Source: Gene Ontology annotations
Aspect: molecular function
Evidence codes: IEA electronic annotation; ISS sequence or structural similarity

Genes annotated directly (1):
- dhcr7.S (7-dehydrocholesterol reductase S homeolog): enables, ISS

Genes annotated directly: enables, IEA (27):
- por.S (P450 (cytochrome) oxidoreductase S homeolog)
- hibadh.L (3-hydroxyisobutyrate dehydrogenase L homeolog)
- nos2.L (nitric oxide synthase 2 L homeolog)
- gapdh.S (glyceraldehyde-3-phosphate dehydrogenase S homeolog)
- fmo5.L (flavin containing dimethylaniline monoxygenase 5 gene 1 L homeolog)
- hmgcr.S (3-hydroxy-3-methylglutaryl-CoA reductase S homeolog)
- aspdh.S (aspartate dehydrogenase domain containing S homeolog)
- ndor1.L (NADPH dependent diflavin oxidoreductase 1 L homeolog)
- nos3.L (nitric oxide synthase 3 L homeolog)
- gsr.L (glutathione reductase L homeolog)
- fmo3.L (flavin containing dimethylaniline monoxygenase 3 L homeolog)
- gapdh.L (glyceraldehyde-3-phosphate dehydrogenase L homeolog)
- hmgcr.L (3-hydroxy-3-methylglutaryl-CoA reductase L homeolog)
- dhfr.L (dihydrofolate reductase L homeolog)
- g6pd.L (glucose-6-phosphate dehydrogenase L homeolog)
- fmo5.2.S (flavin containing dimethylaniline monoxygenase 5 gene 2 S homeolog)
- fmo5.2.L (flavin containing dimethylaniline monoxygenase 5 gene 2 L homeolog)
- hibadh.S (3-hydroxyisobutyrate dehydrogenase S homeolog)
- h6pd.L (hexose-6-phosphate dehydrogenase (glucose 1-dehydrogenase) L homeolog)
- h6pd.S (hexose-6-phosphate dehydrogenase (glucose 1-dehydrogenase) S homeolog)
- pgd.L (phosphogluconate dehydrogenase L homeolog)
- nos1.L (nitric oxide synthase 1 L homeolog)
- glyr1.S (glyoxylate reductase 1 homolog S homeolog)
- fmo2.L (flavin containing dimethylaniline monooxygenase 2 L homeolog)
- glyr1.L (glyoxylate reductase 1 homolog L homeolog)
- por.L (P450 (cytochrome) oxidoreductase L homeolog)
- nos2.S (nitric oxide synthase 2 S homeolog)

Further genes annotated to more specific terms (1):
gmds.L

GO term: NADP binding
Binding to nicotinamide-adenine dinucleotide phosphate, a coenzyme involved in many redox and biosynthetic reactions; binding may be to either the oxidized form, NADP+, or the reduced form, NADPH.
Identifier: GO:0050661
Synonyms: nicotinamide adenine dinucleotide phosphate binding
Parent terms: is a adenyl nucleotide binding
Child terms with annotated genes: NADP+ binding (1)
